Gene list: Chronic myeloproliferative disorder
Species: Homo sapiens
Database: Enrichr library DisGeNET
Set type: genes associated with a disease
Resource: https://www.disgenet.org

Genes (232):
ABCA1, ABCB1, ABCG1, ABL1, ACP1, ACVR1, AKT1, ALOX15, AR, ASXL1, ATN1, BCL2, BCR, BDNF, BLOC1S2, BNIP3, CALCA, CALR, CASP3, CBL, CCDC28A, CCP110, CD177, CD207, CD34,
CD69, CEBPA, CEL, CENPE, CEP43, CEP85L, CHI3L1, CHTOP, CISH, CNTLN, CNTRL, CREBBP, CSF2, CSF3, CSF3R, CSH1, CSH2, CXCL10, CXCL12, CXCL8, CXCR4, DCTN6, DERL1, DNER, DNMT3A,
DTL, EBI3, EGR1, ENG, EP300, EPO, EPOR, ERCC8, ETV6, EVPL, EZH2, F5, FANCB, FAS-AS1, FECH, FGFR1, FGFR1OP2, FIP1L1, FLI1, FLII, FLT3, FN1, FUSE, FUT1, FUT4,
GATA1, GDF15, GLS, GP6, GPRC5A, GRIN2A, GSTM1, GSTT1, HAMP, HDAC8, HFE, HMGA2, HOXA10, HOXA9, HPRT1, HSPA4, HSPA9, IDH1, IDH2, IFI27, IFNA1, IFNA13, IFNA2, IFT88, IGF2,
IGH, IGHJ2, IGHV1-12, IKZF1, IL18R1, IL27RA, IL3, IL33, INPP5D, IRF8, IRS1, IRS2, ITGA2B, JAK1, JAK2, JAK3, JUNB, KIT, KITLG, L3MBTL1, LDB3, LIG4, LOX, MAP2K7, MCAM,
MDM2, MECOM, MEIS1, MIR134, MIR143, MIR155, MIR203A, MIR28, MIR29A, MIR34B, MIR375, MIR433, MPL, MSC, MTTP, MVD, MYB, MYH7, NCF1, NES, NFE2, NIN, NOS1, NOS2, NPM1,
NPY1R, NPY5R, NR0B2, NRAS, NRP1, NTRK1, NUMA1, NUP98, ODC1, OSM, PAFAH1B1, PAMR1, PDGFRA, PDGFRB, PIGA, PIK3CA, PIK3CB, PIK3CD, PIK3CG, PIM1, PLAT, PRAME, PRH2, PRSS27, PSMA7,
PSMD9, PTCH2, PTPN11, PTPN6, PTPRC, RAC1, RARA, RARS1, RASA1, RECQL5, RET, RPS6KA3, RRBP1, RUNX1, RUNX1T1, RUNX3, SCT, SEMG1, SETBP1, SF3B1, SH2B3, SLC25A21, SOAT1, SOCS1, SOCS2,
SOCS3, SPARC, SRSF2, STAT3, STAT5A, STAT5B, SULT1A1, SUZ12, SYK, TBC1D9, TBCC, TEK, TERT, TET1, TET2, TET3, TFRC, TGFB1, THPO, TICAM2, TMED7, TMED7-TICAM2, TNF, TP53, TRIM33,
TYK2, U2AF1, VAV1, VEGFA, YWHAE, ZMYM2, ZNRD2
